Organism: Homo sapiens
Source: Enrichr library PFOCR Pathways 2023
Set type: genes read from a pathway figure of a published paper
Resource: https://pfocr.wikipathways.org/

Genes (9):
- IL4R (interleukin 4 receptor)
- LRRK2 (leucine rich repeat kinase 2)
- MAK (male germ cell associated kinase)
- MYD88 (MYD88 innate immune signal transduction adaptor)
- TBR1 (T-box brain transcription factor 1)
- TGFB1 (transforming growth factor beta 1)
- TGFB2 (transforming growth factor beta 2)
- TLR4 (toll like receptor 4)
- TREM2 (triggering receptor expressed on myeloid cells 2)

Set: PMC7093977 F3
Study: PMC7093977
